# cytoplasmic microtubule organization (GO:0031122)

Organism: Drosophila melanogaster
Source: FlyEnrichr library GO Biological Process GeneRIF
Set type: genes linked to the term through PubMed papers that mention both

Genes (12):
shot, rst, Fas2, SAK, Atf3, CYLD, ct, kn, 192347, Klp61F, Sac1, cnn
